# viral translational termination-reinitiation

Organism: Homo sapiens
Source: Gene Ontology annotations
Aspect: biological process
Evidence codes: IDA direct assay

A process which occurs as part of viral mRNA translation which allows expression of a downstream open reading frame (ORF) in a dicistronic mRNA. In this process, ribosomes translate the upstream ORF but following termination, a proportion of 40S subunits remain tethered to the mRNA and go on to re-initiate translation at the start codon of the downstream ORF.

Genes annotated directly (5):
- EIF3L (eukaryotic translation initiation factor 3 subunit L): involved in, IDA PMID:21347434
- EIF3D (eukaryotic translation initiation factor 3 subunit D): involved in, IDA PMID:21347434
- EIF3G (eukaryotic translation initiation factor 3 subunit G): involved in, IDA PMID:21347434
- EIF3A (eukaryotic translation initiation factor 3 subunit A): involved in, IDA PMID:21347434
- EIF3B (eukaryotic translation initiation factor 3 subunit B): involved in, IDA PMID:21347434

Identifier: GO:0075525
Synonyms: termination reinitiation involved in viral translation; viral translation involving termination re-initiation; viral translation involving termination-reinitiation; viral translation involving translational stop-start
Parent terms: is a viral process; part of viral translation
